MIR169 2
Arabidopsis thaliana, miEAA, miRBase Family precursor

microRNAs (7):
- ath-MIR169d
- ath-MIR169c
- ath-MIR169e
- ath-MIR169g
- ath-MIR169f
- ath-MIR169a
- ath-MIR169b
